Transcription factor: SKOR2 (SKI family transcriptional corepressor 2)
Species: Homo sapiens
Database: ChEA3 tissue library, brain
Content: genes co-expressed with the factor in samples of this tissue

Co-expressed genes (300):
NNAT LHX1 EBF3 DPYSL3 CYP26B1 TUBB2B PTGER3 ARHGAP33 APC2 ROBO3 SBK1 SKOR1 KIF21B INA MATCAP1 TUBB3 NKX1-1 MAB21L1 GPC2 CELSR3 TRIM67 CHD3 ESRRB GRIN2D SCRT2
NSG2 ADAMTS10 MAB21L2 CELF3 CRMP1 IGLON5 NCAM1 EIF4G2 ANO8 GNG2 B4GALNT4 MAGED4B SEMA6C RGMB CARMIL3 PAX2 DPYSL5 NSG1 CAMSAP3 WASH5P ZMIZ1 MAP6 PLPPR3 MAGED4 EVX2
AUTS2 NMS CCDC78 SEMA3F NREP PRRT4 SLC25A29 FBN3 DCHS1 SMPD3 RBFOX2 PBX3 GPRIN1 MAST1 SEPTIN3 RALGPS1 EVL EEF2 PKIA TUBB2A H1-0 IGSF3 DDX17 GPRIN2 RAI1
MAST2 CACNG4 FOXB2 CACNA2D2 PODXL2 GRIN3A DNER MAPT FNBP1L FOXP2 EFNA2 SLC32A1 PLXNA3 PRRC2B TUBB L1CAM TFAP2A SLC35E2B LENG8 SLC6A5 ACTL6B MARCHF4 GPSM1 PTPRS KB-1269D1.8
GRIK5 FBXL19 KDM6B HCN3 GOLGA2P7 MVB12B CBFA2T3 AC018696.1 CDK5R1 CEP170 LHX5 PCDHGC4 GMIP CDH24 NXPH4 ATAT1 DOT1L DOK4 STRN4 AGRN NYAP1 ASIC1 C1QL4 CACNA1H EVX1
CELF5 DISP3 ACAP3 KIDINS220 NOVA2 DBN1 VSTM2L TMEM132A ZBTB12 DCLK2 HIP1R SAMD14 DMPK DMBX1 ST8SIA2 CSMD2 TLCD3B CTIF AFDN SREBF2 PRRC2A MAPK8 PRR12 TTYH3 WDR82
ADAMTS7P1 ISLR2 VARS2 STMN2 FAM171A2 ZMIZ2 MN1 MTCL2 NLGN2 MARCKSL1 DACT1 KSR1 MAZ PLXNA1 BASP1 LDB1 LRRC55 ZFTA LHFPL4 TRIO YWHAQ ANKRD13B RUSC1 CTD-2575K13.6 ADGRL1
ADAMTS7 BAHCC1 WSB1 GPR45 LYPD1 KIF26B DDX39B MYT1 CYTH2 MMP15 WNK2 GIGYF1 ZSWIM8 PRR36 PIP4K2B NETO2 SRC PLXNB1 PDZD4 TNRC18 RAC3 SDC3 SRRM2 DRGX TSC2
SPTAN1 GDAP1L1 ACTG1 TSSK5P RP11-242D8.2 VANGL2 PID1 LMTK3 CIC EPHA5 RP3-403A15.5 GDI1 KIRREL2 SOX14 TRIB2 ANKS1A CCNL2 BAG6 NRXN2 KIF3C PTOV1 ATN1 PLCG1 ILF3 VASH1
SSTR1 GTF2IP4 AP2B1 PCBP4 CAMSAP1 CSPG4P10 POU4F3 SCRT1 GTF2I ZNF316 CLIP2 LRRC4B SH3BP2 NUTM2D UBA1 ATXN2L GPR173 SCN3A ABLIM3 CD24 GRAMD1A GNB1 PPP1R18 CDK3 PACS2
PRKAR2B RP11-514P8.6 TRIM46 SH3BP5 PLPPR2 PARP6 LMBR1L RUSC2 SRCAP TENM2 NKAIN1 AFAP1 RASA4 AGAP1 EVI5L STX16-NPEPL1 CHL1 PAX8 SUGP2 TLR9 DTX1 SYT13 CMIP REEP1 MICAL1
TMEM35A CNTFR EPHB2 CCDC154 CACNG7 DCC ADCY6 AC213203.1 TTC3 ATP9A CROCC TRIM28 FSCN1 PHF2 HECTD4 XPR1 HCN4 TMEM259 RGS8 CICP14 CYP2D6 TMEM63B ATCAY JMJD7-PLA2G4B PHF1
